aldehyde metabolic process
Caenorhabditis elegans, Gene Ontology annotations

The chemical reactions and pathways involving aldehydes, any organic compound with the formula R-CH=O, as carried out by individual cells.

Identifier: GO:0006081
Synonyms: aldehyde metabolism; alkanal metabolic process; alkanal metabolism
Parent terms: is a metabolic process
Child terms with annotated genes: methylglyoxal metabolic process (4); glyceraldehyde-3-phosphate metabolic process (8); retinal metabolic process (3); pyridoxal 5'-phosphate metabolic process (2); aldehyde biosynthetic process (3); aldehyde catabolic process (9); formaldehyde metabolic process (2); glyoxylate metabolic process (4); glyoxal metabolic process (2)
Aspect: biological process
Evidence codes: IBA biological aspect of ancestor; IEA electronic annotation; ISS sequence or structural similarity

Genes annotated directly (3):
- alh-4 (Aldehyde dehydrogenase): involved in, IEA; IBA
- alh-5 (Aldehyde dehydrogenase): involved in, IEA; IBA
- alh-9 (Putative aldehyde dehydrogenase family 7 member A1 homolog): involved in, ISS

Further genes annotated to more specific terms (25):
Y48G10A.1, bcmo-1, icl-1, adh-5, tpi-1, agxt-1, F08F8.7, T09B4.8, gpd-3, F49E10.2, bcmo-2, djr-1.2, gpd-1, gpd-4, pdxk-1, djr-1.1, alh-1, gpd-2, Y17G7B.3, rpia-1, F57B9.1, C05D11.5, glod-4, tald-1, alh-2
